Organism: Rattus norvegicus
Source: SMPDB, Enrichment Map gene sets
Note: members projected from human orthologs

Genes (7):
Itpr1 Nfkb1 Hrh1 Prkcb Gnb1 Plcb1 Gnaq

Pathway: Oxatomide H1-Antihistamine Action
Identifier: SMP0059044
